# SRIF

Organism: Homo sapiens
Source: DSigDB
Evidence: Therapeutic Target Database

Inhibitor (5):
SSTR2, SSTR1, SSTR5, SSTR4, SSTR3
